Organism: Homo sapiens
Source: miEAA, NPInter mature

microRNAs (54):
hsa-miR-106b-3p, hsa-miR-365a-3p, hsa-miR-1183, hsa-miR-548f-3p, hsa-miR-18a-3p, hsa-miR-548c-3p, hsa-miR-1264, hsa-miR-6893-3p, hsa-miR-4295, hsa-miR-301a-3p, hsa-miR-93-3p, hsa-miR-519a-3p, hsa-miR-1227-3p, hsa-miR-519d-3p, hsa-miR-924, hsa-miR-301b-3p, hsa-miR-20a-3p, hsa-miR-17-3p, hsa-miR-340-3p, hsa-miR-1911-3p, hsa-miR-508-3p, hsa-miR-519b-3p, hsa-miR-302a-3p, hsa-miR-454-3p, hsa-miR-33a-3p,
hsa-miR-106a-3p, hsa-miR-624-3p, hsa-miR-200c-3p, hsa-miR-1244, hsa-miR-890, hsa-miR-155-3p, hsa-miR-4325, hsa-miR-130b-3p, hsa-miR-551b-3p, hsa-miR-20b-3p, hsa-miR-370-3p, hsa-miR-3163, hsa-miR-325, hsa-miR-550a-3p, hsa-miR-3137, hsa-miR-548k, hsa-miR-520g-3p, hsa-miR-145-3p, hsa-miR-519c-3p, hsa-miR-223-3p, hsa-miR-130a-3p, hsa-miR-520h, hsa-miR-568, hsa-miR-380-3p, hsa-miR-21-3p,
hsa-miR-4252, hsa-miR-618, hsa-miR-18b-3p, hsa-miR-526b-3p

microRNA set: F3
